Organism: Homo sapiens
Source: Human Phenotype Ontology gene annotations

Genes with this phenotype in their diseases (1):
- TBX2 (T-box transcription factor 2): vertebral anomalies and variable endocrine and T-cell dysfunction (OMIM:618223, 1/4)

Genes in whose patients this phenotype was looked for and not seen (4):
- CD3D (CD3 delta subunit of T-cell receptor complex): immunodeficiency 19 (OMIM:615617, 0/3)
- CD3G (CD3 gamma subunit of T-cell receptor complex): combined immunodeficiency due to CD3gamma deficiency (OMIM:615607, 0/2)
- CDCA7 (cell division cycle associated 7): immunodeficiency-centromeric instability-facial anomalies syndrome 3 (OMIM:616910, 0/5)
- HELLS (helicase, lymphoid specific): immunodeficiency-centromeric instability-facial anomalies syndrome 4 (OMIM:616911, 0/4)

Further genes annotated to more specific terms (104):
ADA AK2 ALG12 ARHGEF1 ATP11A B2M BACH2 BTK CARD11 CASP10 CD19 CD40LG CD79A CD79B COPG1 COPZ1 CTNNBL1 CTPS1 DCLRE1B DCLRE1C DOCK8 ELF4 FAS FASLG FCHO1
FLT3LG FLVCR1 FNIP1 GATA2 GFI1 HYOU1 ICOS ICOSLG IGHM IGLL1 IKBKB IKBKG IKZF1 IKZF2 IKZF3 IL21 IL27RA IL2RA IL6R IRF1 IRF2BP2 IRF4 ITPR3 IVNS1ABP JAK3
KDM6A KMT2D KNSTRN LCP2 LRBA LYN MAN2B2 MAP3K14 MCM10 MYD88 MYSM1 NBN NCKAP1L NFKB2 NFKBIA NHEJ1 PIK3CD PIK3R1 PLCG2 POLD1 POLD3 POMP PRIM1 PRKCD PRKDC
PTCRA PTPRC RAC2 RAG1 RAG2 RASGRP1 RC3H1 REL RFX5 RIPK1 RNU6ATAC SASH3 SEC61A1 SLC39A7 SOCS1 SP110 SPI1 STAT1 SYK TCF3 TET2 TLR8 TNFRSF9 TOM1 TOP2B
TRNT1 UNC119 WDR1 ZBTB24

Phenotype: Abnormal B cell morphology
A structural abnormality of B cells.
Identifier: HP:0002846
Synonyms: Abnormal B cells; Abnormality of B cells
Parent terms: is a Abnormal lymphocyte morphology
Child terms with annotated genes: Abnormal total B cell count (78); Abnormal B cell subset distribution (41)
